Nystagmus, End-Position
Homo sapiens, Enrichr library DisGeNET

Set type: genes associated with a disease
Resource: https://www.disgenet.org

Genes (15):
- AFG3L2 (AFG3 like matrix AAA peptidase subunit 2)
- APTX (aprataxin)
- ATXN1 (ataxin 1)
- ATXN2 (ataxin 2)
- ATXN3 (ataxin 3)
- CACNA1A (calcium voltage-gated channel subunit alpha1 A)
- CACNB4 (calcium voltage-gated channel auxiliary subunit beta 4)
- LY6E (lymphocyte antigen 6 family member E)
- MRE11 (MRE11 double strand break repair nuclease)
- SETX (senataxin)
- SPG11 (SPG11 vesicle trafficking associated, spatacsin)
- SPTBN2 (spectrin beta, non-erythrocytic 2)
- TBP (TATA-box binding protein)
- VLDLR (very low density lipoprotein receptor)
- WWOX (WW domain containing oxidoreductase)
